# 1-phosphatidylinositol-5-phosphate 4-kinase activity

Organism: Sus scrofa
Source: Gene Ontology annotations
Aspect: molecular function
Evidence codes: IBA biological aspect of ancestor; IEA electronic annotation; ISS sequence or structural similarity

Catalysis of the reaction: a 1-phosphatidyl-1D-myo-inositol 5-phosphate + ATP = a 1-phosphatidyl-1D-myo-inositol 4,5-bisphosphate + ADP + H+.

Genes annotated directly (3):
- PIP4K2B (phosphatidylinositol-5-phosphate 4-kinase type 2 beta): enables, IEA; IBA
- PIP4K2A (phosphatidylinositol-5-phosphate 4-kinase type 2 alpha): enables, IEA; IBA; ISS
- PIP4K2C (phosphatidylinositol-5-phosphate 4-kinase type 2 gamma): enables, IEA; IBA

Identifier: GO:0016309
Synonyms: PIP4K
Parent terms: is a phosphatidylinositol kinase activity
